signal transduction involved in regulation of gene expression (GO:0023019)
Rattus norvegicus, miEAA, GO Annotations indirect mature

microRNAs (10):
- rno-miR-30a-5p
- rno-miR-124-3p
- rno-miR-1-3p
- rno-miR-34a-3p
- rno-miR-7b
- rno-miR-190a-5p
- rno-miR-7a-5p
- rno-miR-383-5p
- rno-miR-30c-5p
- rno-miR-338-3p
